# BHLHE40 CH12.LX mm9

Organism: Mus musculus
Source: Enrichr library ENCODE TF ChIP-seq 2015
Set type: target genes near binding peaks of a transcription factor in ChIP experiments
Resource: http://genome.ucsc.edu/ENCODE/downloads.html

Genes (2000):
1110036E04Rik, 1110065P20Rik, 1700001G11Rik, 1700007L15Rik, 1700025G04Rik, 1700028I16Rik, 1700052K11Rik, 1700065D16Rik, 1700066B17Rik, 1700071K01Rik, 1700084E18Rik, 1700113A16Rik, 1810014B01Rik, 1810024B03Rik, 1810030O07Rik, 1810044D09Rik, 1810062G17Rik, 2010320M18Rik, 2300009A05Rik, 2310005E17Rik, 2310033P09Rik, 2310057M21Rik, 2310061I04Rik, 2810021J22Rik, 2900005J15Rik,
3300005D01Rik, 4732491K20Rik, 4921536K21Rik, 4930404I05Rik, 4930412C18Rik, 4930455D15Rik, 4930467K11Rik, 4930509K18Rik, 4930528D03Rik, 4930556M19Rik, 4930567H12Rik, 4930578M01Rik, 4931414P19Rik, 4933416E03Rik, 4933427E11Rik, 4933432I03Rik, 5031434O11Rik, 5730409E04Rik, 5730420D15Rik, 6530402F18Rik, 6530411M01Rik, 8430429K09Rik, 9030404E10Rik, 9330159M07Rik, 9530051G07Rik,
A330035P11Rik, A430090L17Rik, A530088E08Rik, A630001G21Rik, A930001C03Rik, A930005H10Rik, AA414768, AA465934, Aaas, Aacs, Aagab, Aamp, Aars1, Aars2, Aasdhppt, Abca6, Abca8b, Abcb10, Abcb6, Abcb8, Abcc5, Abcf1, Abcf2, Abcg1, Abhd10,
Abhd16a, Abhd6, Abl2, Abra, Acaa2, Acad10, Acadl, Acads, Acat1, Acbd3, Acly, Acod1, Acot2, Acot7, Acox1, Acss2, Actb, Actr2, Acyp1, Adam10, Adam9, Adamtsl5, Adck5, Adgre4, Adgrf2,
Adh1, Adhfe1, Adipor1, Adprh, Adsl, Afg2a, Afg3l1, Agfg2, Agk, Agpat5, Agtpbp1, Agtrap, Ahcyl2, AI316807, AI597479, Aimp2, Ak2, Akap10, Akap19, Akna, Akr1b1, Alas1, Aldh3a2, Alg13, Alg8,
Alkbh3os1, Alkbh7, Alms1, Amacr, Amdhd2, Ampd2, Amz2, Anapc13, Anapc2, Anapc5, Ank, Ankib1, Ankra2, Ankrd12, Ankrd33b, Ankrd48, Ankrd52, Ankrd55, Anln, Anxa11, Anxa5, Anxa6, Aox4, Ap1g2, Ap2a2,
Ap2b1, Ap3m1, Ap5s1, Ap5z1, Apba3, Apbb3, Apeh, Apip, Aplp2, Apoo, Apoo-ps, Arap1, Arb2a, Arf1, Arfgap2, Arfgap3, Arg2, Arhgap15, Arhgap27os3, Arhgap31, Arid3a, Arid3b, Arih2, Arl2, Arl5b,
Arl5c, Armc10, Armc6, Armc7, Armc8, Armcx1, Armcx4, Armh3, Arpc3, Arrb2, Arrdc2, Arsb, Asb2, Atad2b, Atf7, Atg10, Atg14, Atg16l1, Atmin, Atosb, Atox1, Atp11b, Atp13a2, Atp1a1, Atp1b2,
Atp5f1e, Atp5mk, Atp6ap1, Atp6ap2, Atp6v0b, Atp6v0c, Atp6v1e1, Atp6v1f, Atraid, Atxn10, Atxn1l, Auh, Aurkb, Axin2, Azin1, B230119M05Rik, B330016D10Rik, B3galt4, B430010I23Rik, Bacc1, Banf1, Bank1, Baz1a, Bbs10, BC003965,
BC017158, BC022687, BC025920, BC029722, BC030867, BC035044, BC051226, BC055111, Bcap31, Bccip, Bcl10, Bcl2l12, Bcl6, Bcorl1, Bdh2, Bend5, Bend6, Bhlhe40, Birc5, Birc6, Bkgd, Blmh, Bloc1s1, Bloc1s2, Bloc1s3,
Bltp3a, Blvra, Bms1, Bola3, Brap, Brd9, Brf1, Brwd3, Bscl2, Bsg, Btbd6, Btla, Btn2a2, Bub1b, Bzw2, C030006K11Rik, C030037D09Rik, C1qb, C1qtnf2, C230024C17Rik, C2cd5, C87436, Ca13, Cabin1, Cacfd1,
Cacna1h, Calhm5, Calm1, Calr, Calu, Camk1d, Camk2d, Camsap2, Cand1, Canx, Capn5, Caprin2, Carhsp1, Casc3, Casp7, Casp9, Cbarp, Cbfa2t3, Cbx8, Ccar1, Ccdc107, Ccdc112, Ccdc126, Ccdc142, Ccdc167,
Ccdc17, Ccdc62, Ccdc69, Ccdc87, Ccdc88b, Ccdc9, Cchcr1, Ccm2, Ccnd2, Ccnd3, Ccnf, Ccno, Ccnt1, Ccny, Ccpg1, Ccr1, Ccs, Cd2bp2, Cd44, Cd47, Cd5, Cd59a, Cd70, Cd79a, Cd79b,
Cdc14a, Cdc16, Cdc5l, Cdc73, Cdca4, Cdh15, Cdk16, Cdk17, Cdk18, Cdk2, Cdk20, Cdk4, Cdk5rap3, Cdkn1b, Cebpz, Cenps, Cep131, Cep162, Cep295, Cep57l1, Cep63, Cep72, Cep85, Cers1, Cers3,
Cfap144, Cfap20, Cfap299, Champ1, Chchd2l2, Chchd5, Chek2, Chlsn, Chm, Chmp2b, Chmp4c, Chpf, Chrac1, Chrdl1, Chst10, Chst13, Ciao3, Ciapin1, Cic, Cimip1, Ckm, Cks1b, Clcc1, Clcn3, Clcn5,
Clcn6, Clcn7, Cldn9, Clec10a, Clic1, Clk2, Cln5, Cltb, Cluh, Cmpk2, Cmss1, Cmtr2, Ccr4, Cnppd1, Cnpy2, Cnr2, Cntnap1, Cntrl, Coa4, Coa7, Coil, Colgalt1, Commd3, Commd6, Commd9,
Coq9, Coro7, Cox15, Cox7a1, Coxfa4l3, Cplx3, Cpne1, Cpox, Cpsf1, Cpsf6, Crbn, Creb5, Crebbp, Creg1, Crip2, Crocc, Crtc1, Cry2, Csad, Csf1, Csgalnact1, Csrnp2, Csrp1, Csrp2, Cstf1,
Ctc1, Ctcf, Cth, Ctla4, Ctnna3, Ctnnb1, Ctsc, Ctsd, Ctss, Ctsz, Ctu2, Cul2, Cuta, Cutc, Cux1, Cxcr3, Cxcr5, Cxxc5, Cyb5r1, Cyp2u1, Cyp4f13, Cyp4f41-ps, Cyren, Cystm1, Cyth3,
D16Ertd472e, D17H6S53E, D330041H03Rik, D8Ertd738e, D930048N14Rik, Dapk2, Dapk3, Dbt, Dcaf8, Dck, Dclre1c, Dcph1, Dctn1, Dctn4, Dctn5, Ddit4l, Ddn, Ddt, Ddx10, Ddx25, Ddx27, Ddx28, Ddx39a, Ddx52, Ddx59,
Defb1, Dennd1a, Depdc1b, Depdc7, Dffa, Dgka, Dhcr24, Dhrs11, Dhrs13, Dhrs9, Dhx32, Dhx33, Dhx34, Dio1, Dipk1b, Dis3l, Dis3l2, Dlat, Dll1, Dlst, Dmac1, Dmtn, Dmxl2, Dna2, Dnaaf5,
Dnajb12, Dnajb14, Dnajb6, Dnajb9, Dnajc13, Dnajc16, Dnajc3, Dnajc8, Dnase2a, Dnmbp, Dnph1, Dnttip1, Dnttip2, Dock8, Dok3, Dolk, Dpagt1, Dph5, Dpm1, Dpm2, Dpp7, Dpp9, Dpysl2, Dpysl5, Dr1,
Drd1, Dtl, Dtwd2, Dtx3, Dtx4, Dus2, Dusp16, Dusp22, Dusp23, Dusp28, Dusp3, Dusp7, Dut, Dvl2, Dxo, Dyrk1b, E130018N17Rik, E130102H24Rik, E130215H24Rik, E2f1, E2f2, E2f8, Ebna1bp2, Echdc2, Echdc3,
Ecsit, Ect2l, Eef1d, Eef1g, Eef2, Eefsec, Efhd1, Ehd2, Ehd3, Ehmt2, Ei24, Eid1, Eid2b, Eif2b3, Eif3d, Eif3e, Ell3, Elovl3, Elp6, Emc10, Eme1, Eme2, Eml2, Eml4, Enho,
Enpp1, Entpd2, Entpd7, Eogt, Eola1, Hlf, Epg5, Eps15, Ercc5, Ercc6l, Ercc6l2, Ercc8, Ergic3, Erich1, Espl1, Esyt2, Etf1, Etfa, Etnk2, Etv6, Exoc1, Exosc3, Exosc8, Ext2, Extl3,
Fabp5, Fads6, Faf2, Fahd1, Fam168b, Fam171a1, Fam32a, Fam50a, Fanci, Fank1, Fars2, Fastk, Fastkd3, Fbln5, Fbxl17, Fbxl18, Fbxl6, Fbxo11, Fbxo25, Fbxo47, Fcgr3, Fcrl5, Fcrla, Fermt3, Ferry3,
Fgd2, Fgfbp3, Fgl2, Fhod3, Fkbp1a, Fkbp4, Fkbp8, Fli1, Flt3, Flt3l, Flywch1, Fmn2, Fmnl3, Fmr1os, Fnta, Focad, Foxh1, Foxk1, Foxm1, Foxp2, Foxred2, Frmd5, Frmd8, Fryl, Furin,
Fzd5, G2e3, Gaa, Gabarap, Gadd45a, Galnt14, Galnt6, Gapdh, Gar1, Garem2, Garin5a, Gas2l3, Gatd3a, Gba1, Gba2, Gbp4, Gbp6, Gbp7, Gchfr, Gcsh, Gde1, Rgs16, Gdf1, Gdi2, Gdpd4, Gdpgp1,
Gemin7, Gen1, Gfod1, Ggnbp2, Ggt7, Gimap4, Gk, Glipr1l1, Glipr2, Glmn, Glmp, Glp1r, Glul, Gm10516, Gm10785, Gm10790, Gm12250, Gm14137, Gm14634, Gm15772, Gm16023, Gm16576, Gm16894, Gm17745, Gm17769,
Gm17801, Gm19710, Gm20324, Gm20753, Gm2093, Gm21057, Gm2447, Gm4925, Gm5069, Gm5091, Gm5124, Gm5129, Gm5134, Gm527, Gm5475, Gm6277, Gm6634, Gmfb, Gna13, Gnaz, Gne, Gng5, Gnl3l, Gnpnat1, Gnptg,
Golga1, Gorasp1, Gorasp2, Gosr2, Gpat3, Gpd1l, Gpi1, Gpkow, Gpn3, Gpr137c, Gpr171, Gpr3, Gprc5a, Gps2, Gpsm2, Gpsm3, Grin2d, Grina, Grwd1, Gsdme, Gsk3b, Gstm1, Gstm4, Gstp1, Gt(ROSA)26Sor,
Gtf2f2, Gtf2ird2, Gtf3a, Guk1, Gyg1, Gypc, H2-Eb1, H2-K1, H2az2, Hace1, Hacl2, Hapstr1, Harbi1, Haus4, Havcr2, Hax1, Hbp1, Hccs, Hcfc1r1, Hcls1, Hcn3, Ppox, Hdac10, Hdac5, Hddc3,
Heca, Hectd2os, Helq, Herpud2, Hexb, Heyl, Hibadh, Hibch, Hid1, Higd2a, Hinfp, Hmgcl, Hmgcr, Hmgn5, Hmgxb3, Hnrnpll, Hnrnpr, Homer3, Hps1, Hps6, Hpse, Hs1bp3, Hs6st1, Hsd17b12, Hsd17b2,
Hsf1, Hsf2, Hspa12b, Hspa14, Hspa4l, Hspd1, Hspg2, Htt, Hvcn1, Hyal2, Hyls1, Iars2, Icam5, Id2, Idh2, Idua, Ier5, Ifi35, Ifit1bl2, Ifrd1, Ift140, Ift172, Il10rb, Il12rb1, Il12rb2,
Il15ra, Il2rb, Il2rg, Il4ra, Il6ra, Ilkap, Imp4, Inca1, Inka1, Ino80c, Inpp1, Inpp5e, Insig1, Ints2, Ints5, Ip6k3, Ipp, Irak1, Irak1bp1, Irak2, Irf2bpl, Irf3, Irf5, Irf6, Irgc,
Irgm1, Isg20l2, Isoc1, Isoc2b, Isy1, Itch, Itgav, Itgb2, Itgb3, Itgb5, Itm2b, Itpkb, Itpkc, Itpripl1, Ivd, Jdp2, Jmjd4, Jmjd8, Josd1, Jph1, Jtb, Kank3, Kat2b, Kat5, Katnbl1,
Kbtbd4, Kcmf1, Kcnab3, Kcnh4, Elk1, Kctd19, Kctd5, Kctd9, Kdm5b, Kdm6a, Khdc4, Khnyn, Kif17, Kif18b, Kis2, Klc2, Klf11, Klf16, Klhdc4, Klhl11, Klhl12, Klhl20, Klhl25, Klhl32, Klhl7,
Klhl8, Klk4, Kpna2, Krabd3, Kras, Ksr2, Lag3, Lamp2, Lamtor4, Laptm4b, Lat, Ldha, Ldlr, Ldlrad3, Ldlrad4, Lef1, Letm2, Letmd1, Lgals3bp, Lgalsl, Lgr4, Lhfpl7, Lig3, Limk2, Lin52,
Lins1, Liph, Llgl1, Lman2, Lmbrd2, Lmtk3, LOC100504608, Loxl1, Lpar2, Lpin1, Lpp, Lrba, Lrfn4, Lrpprc, Lrrc25, Lrrc39, Lrrc47, Lrrc51, Lrrc8a, Lrrcc1, Lsm2, Lsp1, Lst1, Lta, Ltb,
Luc7l3, Lyl1, Lyrm1, Lyrm4, Lysmd2, Macrod1, Madd, Maff, Mageh1, Man2a2, Map1lc3b, Map2k6, Map2k7, Map3k11, Map4k4, Map7d1, Mapk11, Mapk14, Mapk3, Mapk6, Marchf7, Mars1, Mars2, Marveld2, Mast1,
Matcap1, Matr3, Mbd1, Pcm1, Mbnl1, Mbtd1, Mccc2, Mcm2, Mcmbp, Mcoln1, Mcrip1, Mdc1, Mdm2, Mdn1, Mdp1, Mecr, Med13l, Med17, Meiob, Meis3, Memo1, Metap1, Metap1d, Mettl27, Mettl5, Mfap3l,
Mfhas1, Mfn2, Mfsd8, Mgll, Micu2, Mid1ip1, Mideas, Mief2, Mien1, Mier3, Mir100hg, Mir145a, Mir153, Mir1932, Mir212, Mir320, Mir375, Mir707, Mir713, Mir718, Mir759, Mknk1, Mkrn1, Mkrn2, Mlh1,
Mllt1, Mlx, Mlycd, Mmut, Mob4, Mocos, Mospd1, Mospd2, Mpdu1, Mpeg1, Mpv17, Mrpl2, Mrpl24, Mrpl27, Mrpl35, Mrpl43, Mrpl45, Mrps16, Mrps18a, Mrps18b, Mrps18c, Mrps33, Mrps34, Mrps28, Mms19,
Ms4a19, Ms4a7, Msmo1, Msto1, Mt1, Mt3, Mtch1, Mtch2, Mterf4, Mtfmt, Mtif3, Mtmr4, Mtrr, Mtss2, Mtx3, Mul1, Mvb12b, Mx1, Mx2, Mycbp, Mycbp2, Myl12a, Myl12b, Mylip, Myo19,
Myzap, Mzt2, N4bp3, Naa15, Naa50, Naf1, Naga, Naglu, Nars2, Natd1, Ncbp2as2, Nceh1, Ncf1, Nck2, Nckap1, Ndor1, Ndufa13, Ndufa6, Ndufab1, Ndufaf2, Ndufb8, Ndufb9, Ndufs3, Ndufv2, Necap1,
Nedd9, Nek9, Nelfb, Nelfcd, Neu1, Neurl2, Nf2, Nfatc3, Nfkb1, Nfkb2, Nfkbib, Nfs1, Nfya, Nhp2, Ninj2, Nipsnap3b, Nme3, Nme6, Nmrk2, Nmt2, Noc4l, Nol10, Nol8, Nono, Nop16,
Nop2, Nop53, Nos2, Notch2, Nppc, Nr2c2, Nr2f6, Sf1, Nras, Nrros, Nt5c, Nt5c3b, Nt5dc3, Nt5e, Nthl1, Ntmt1, Ntpcr, Ntrk1, Nuak2, Nubp1, Nubp2, Nudcd2, Nudcd3, Nudt14, Nudt4,
Nudt9, Nup155, Nup160, Nup188, Nup62cl, Lnpk, Nxpe3, Nxt2, Ocel1, Ociad1, Odf2, Oga, Ogdhl, Ogg1, Ola1, Olfm4, Olfml2a, Or6k8, Orai1, Orc4, Orc5, Osbpl3, Osbpl9, Osgin1, Ostm1,
Otulinl, Oxgr1, P2ry13, P2ry2, Paics, Pak3, Pals2, Pamr1, Pank3, Pank4, Paqr4, Paqr7, Pard6a, Pard6b, Parp11, Parp3, Pars2, Pbld2, Pbx4, Pbxip1, Pcdh17, Pced1b, Pcgf1, Pcgf5, Pcnx4,
Pcsk7, Pcyox1l, Pcyt1a, Pdcd2l, Pdcd5, Pdcd7, Pde12, Pde3b, Pdf, Pdia4, Pdia6, Pdik1l, Pdk3, Pdp2, Pdpk1, Pds5b, Pdxdc1, Pdxk-ps, Pdxp, Pdzd4, Pebp1, Pelo, Pepd, Per2, Per3,
Pex3, Pex6, Pfdn1, Pigf, Pggt1b, Pglyrp2, Pgm2, Pgrmc1, Phaf1, Phb1, Phf1, Phf11, Phf11a, Phf11d, Phf20, Phf20l1, Phka1, Phlda3, Phtf1, Phyh, Phykpl, Pias4, Pigb, Pigbos1, Pigk,
Pigq, Pigr, Pigs, Pik3cg, Pik3r2, Pikfyve, Pip4k2a, Pip4k2c, Pip5k1a, Pip5k1c, Pisd, Pitrm1, Pknox1, Pla2g15, Plcb2, Plcg1, Plekha8, Plekhb2, Plgrkt, Plin2, Plk4, Plod3, Plpp2, Plscr3, Plxna3,
Pmaip1, Pmvk, Pnpla3, Pnpla7, Pnrc1, Pofut1, Pola1, Polb, Pold3, Poldip2, Pole4, Polr1b, Polr2g, Polr2i, Polr3b, Polr3d, Polr3g, Polr3h, Pom121, Pop1, Pop7, Pot1a, Pot1b, Ppan, Ppara,
Ppard, Ppfia1, Ppia, Ppib, Ppig, Ppil6, Ppm1e, Ppm1h, Ppp1cb, Ppp1r14a, Ppp1r16b, Ppp2r3c, Ppp4r3a, Ppp6c, Prdm4, Prdm8, Prdx6, Prelid1, Prg2, Primpol, Prkab2, Prkcg, Prkcsh, Prkcz, Pkd1,
Prkd2, Prmt7, Prnd, Prox2, Prpf19, Prr3, Prrc1, Prrc2c, Prss40, Prss41, Psen1, Psenen, Psma5, Psmb4, Psmc3, Psmd14, Psme1, Psme3, Psmg1, Ptafr, Pgf, Ptgs2, Ptpn23, Ptpn6, Ptpn9,
Ptpra, Ptprj, Ptprn2, Pura, Pxn, Qdpr, Qtrt1, R3hcc1, R3hcc1l, Rab10os, Rab11fip1, Rab22a, Rab24, Rab31, Rab35, Rab3d, Rab3il1, Rab6a, Rabep1, Rabif, Rad23a, Rad50, Rad51b, Rad9a, Rai1,
Ralb, Ralbp1, Ralgapa2, Ralgapb, Raly, Ramac, Ranbp3, Rap1gap, Rars1, Rasa1, Rasal2, Rasgef1b, Rasgrp3, Rasl2-9, Rassf7, Rbak, Rbck1, Rbm12, Rbm15, Rbm19, Rbm45, Rbm47, Rbmxl1, Rc3h2, Rcbtb1,
Rccd1, Rce1, Rcsd1, Reep2, Reep3, Rela, Relt, Repin1, Rer1, Rev3l, Rexo2, Rfesd, Rflnb, Rfng, Rgcc, Rgp1, Rgs14, Rgs7, Rgs9, Rhbdd3, Rhbdf1, Rhebl1, Rhno1, Rhobtb3, Rhoq,
Rin3, Ripk3, Rmc1, Rmdn3, Rmi1, Rmnd5a, Rnf103, Rnf123, Rnf126, Rnf139, Zfp36, Rnf166, Rnf185, Rnf227, Rnf7, Rnft1, Romo1, Rpf2, Rpl10, Rpl19, Rpl22, Rpl23a, Rpl36, Rpl36al, Rpl5,
Rps2, Rps6kc1, Rps8, Rpusd4, Rragb, Rsbn1, Rsl1, Rsph4a, Rspo4, Rsrc2, Rsu1, Rtf2, Rtn3, Rubcn, S100a6, Samd4, Samm50, Sapcd2, Sar1a, Sar1b, Sart1, Sbds, Sbno1, Sc5d, Scaf8,
Sccpdh, Scimp, Sclt1, Scly, Scn2a, Scn5a, Sco2, Sctr, Sdha, Sdr39u1, Sec16a, Sec16b, Sec24b, Sec62, Secisbp2, Selenok, Selplg, Senp3, Senp5, Senp8, Septin10, Septin6, Serac1, Serinc1, Serpinb9,
Setmar, Setx, Sf3b5, Sfrp2, Sft2d2, Sgcd, Sgo1, Sgsh, Sgta, Sh2d2a, Sh3bgrl3, Sh3bp1, Sh3bp5, Sh3gl1, Sh3glb1, Sh3glb2, Sh3tc1, Shcbp1l, Shfl, Shld2, Shpk, Siglech, Sik1, Sike1, Simc1,
Sipa1l1, Sir2l1, Skic2, Skp1, Skp2, Slamf8, Slc10a3, Slc11a2, Slc12a7, Slc14a1, Slc15a2, Slc17a2, Rfc1, Slc22a5, Slc25a11, Slc25a14, Slc25a20, Slc25a26, Slc26a11, Slc26a2, Slc30a5, Slc31a2, Slc35a1, Slc35a2, Slc35a3,
Slc35a4, Slc35e2, Slc36a1, Slc41a1, Slc43a1, Slc45a3, Slc4a11, Slc50a1, Slc52a3, Slc61a1, Slc68a1, Slc6a6, Slc7a6os, Slc9a6, Slf2, Slfn1, Slpi, Smad7, Smarca4, Smarcd1, Smc1a, Smc6, Smg9, Smim20, Smim8,
Smox, Smpd1, Smyd2, Smyd5, Snap29, Snapin, Snd1, Snhg10, Snhg17, Snhg20, Snhg5, Snhg9, Snrnp200, Snrnp25, Snrnp35, Snrnp48, Snupn, Snx16, Sod1, Spag9, Spata1, Spata33, Spcs2, Spdl1, Spdya,
Spdyaos, Specc1l, Spg11, Spi1, Spire2, Spout1, Sppl3, Spring1, Spryd3, Sptlc1, Sros1, Srpk3, Srpx2, Srr, Srrt, Srsf1, Srsf7, Srsf9, Ss18l2, Ssbp2, Ssna1, Ssr1, Ssx2ip, St13, St6galnac3,
Stat6, Steep1, Stk4, Stmn1, Stradb, Strap, Strip1, Stx1a, Stxbp1, Styx, Sub1, Suco, Supt3, Surf1, Surf2, Susd1, Suv39h1, Suv39h2, Sv2a, Swap70, Swi5, Sympk, Syn3, Synj1, Synrg,
Sypl2, Taf1, Taf10, Taf1c, Taf2, Taf3, Taf4b, Taf8, Taf9, Taldo1, Tamm41, Taok3, Tap1, Tasl2, Tasp1, Tatdn1, Tbc1d10a, Tbc1d22b, Tbcb, Tbccd1, Tbpl1, Tc2n, Tcam1, Tcea1, Tceal1,
Tceal7, Tcerg1, Me1, Tcn2, Tcof1, Tcp11l2, Tcte2, Tedc2, Tefm, Telo2, Ten1, Tent2, Tex22, Tex36, Tfdp1, Tgds, Tgfbrap1, Tgif2, Tgoln2, Thap4, Thap7, Thoc1, Thoc2, Thrap3, Thsd1,
Thumpd1, Tifa, Tigar, Timm10, Timm10b, Timm23, Timm8a1, Timm9, Tlcd3a, Tle5, Tle6, Tln1, Tlr4, Tm9sf2, Tma16, Tmbim6, Tmc6, Tmc8, Tmco4, Tmco6, Tmed1, Tmem101, Tmem106b, Tmem126a, Tmem135,
Tmem154, Tmem181a, Tmem185b, Tmem19, Tmem203, Tmem208, Tmem256, Tmem258, Tmem39b, Tmem42, Tmem44, Tmem45a, Tmem60, Tmem71, Tmem9, Tmem97, Tmem9b, Tmod3, Tmtc4, Tmub1, Tnfaip8l1, Tnfrsf11a, Tnfrsf25, Tnfsf13b, Tnfsf14,
Tnip2, Tnni2, Tnrc6a, Tnrc6b, Tns3, Tom1, Tom1l2, Top1mt, Top2b, Top3a, Topbp1, Tor1aip1, Tph1, Tpm4, Traip, Trak2, Tram1, Trap1, Trappc13, Trappc5, Trim12c, Trim2, Trim24, Trim25, Trim28,
Trim35, Trim37, Trim56, Triobp, Trip13, Trmt10c, Trmt2b, Trmt6, Trnp1, Trp53cor1, Trpm7, Tsacc, Tsc2, Tsen54, Tsga10, Tsnax, Tspan14, Tspan2os, Tspan6, Tspyl3, Tsr1, Tsr3, Ttc13, Ttc21a, Ttc32,
Ttc39b, Ttc39c, Ttll12, Tubb2a, Tubg2, Tubgcp2, Tufm, Tulp3, Tulp4, Tusc2, Tut1, Twf2, Twnk, Twsg1, Txlng, Txn1, Txn2, Txnl1, Txnl4a, Txnl4b, Tyms, Tyw3, U2af2, Uba1, Ubald1,
Ubap2l, Ube2a, Ube2d1, Ube2e1, Ube2f, Ube2t, Ube2v1, Ube2v2, Ubiad1, Ubl5, Ubqln4, Ubr2, Ubxn11, Ubxn2a, Ubxn4, Ubxn6, Uchl5, Ugdh, Ugp2, Ulk2, Unc119, Uqcc6, Uqcrq, Urgcp, Urod,
Uros, Usf1, Usp16, Usp19, Usp20, Usp24, Usp31, Usp32, Usp34, Usp39, Usp44, Usp6nl, Utp15, Utp20, Uvrag, Vamp2, Vamp3, Vapb, Vcl, Vcpkmt, Vdac2, Vdac3, Vegfa, Vegfb, Vgll4,
Vma12, Vma22, Vpreb3, Vps11, Vps13b, Vps26c, Vps29, Vps33b, Vps37b, Vps50, Vps51, Vps72, Vps9d1, Vsig10, Wbscr25, Wdr1, Wdr31, Wdr43, Wdr53, Wdr59, Wee1, Whr1, Wiz, Wrnip1, Wwp1,
Xk, Xkr9, Xpc, Xpot, Xrcc1, Xrcc6, Xrn2, Ypel4, Yrdc, Ythdf2, Zbed4, Zbp1, Zbtb12, Zbtb14, Zbtb38, Zbtb43, Zbtb44, Zbtb45, Zbtb9, Zc3h11a, Zc3h14, Zc3h15, Zdhhc1, Zdhhc13, Zdhhc8,
Zdhhc9, Zfand2a, Zfat, Zfp106, Zfp12, Zfp142, Zfp160, Zfp184, Zfp207, Zfp229, Zfp251, Zfp276, Zfp28, Zfp282, Zfp3, Zfp335, Zfp365, Zfp382, Zfp384, Zfp389, Zfp39, Zfp397, Zfp422, Zfp455, Zfp472,
Zfp51, Zfp511, Zfp512, Zfp513, Zfp54, Zfp566, Zfp593, Zfp622, Zfp623, Zfp655, Zfp672, Zfp688, Zfp7, Zfp707, Zfp709, Zfp710, Zfp715, Zfp738, Zfp746, Zfp747, Zfp747l1, Zfp764l1, Zfp786, Zfp800, Zfp81,
Zfp821, Zfp865, Zfp869, Zfp874a, Zfp90, Zfp930, Zfp933, Zfp947, Zfp984, Zhx2, Zmiz1, Zmiz2, Zmym2, Zmym6, Zmynd12, Zng1, Znrf3, Zswim2, Zswim3, Zswim9, Zwint, Zxdc, Zyx
